monoatomic ion channel activity
Candida albicans SC5314, Gene Ontology annotations

Enables the facilitated diffusion of a monoatomic ion (by an energy-independent process) by passage through a transmembrane aqueous pore or channel without evidence for a carrier-mediated mechanism. May be either selective (it enables passage of a specific ion only) or non-selective (it enables passage of two or more ions of same charge but different size).

Identifier: GO:0005216
Parent terms: is a monoatomic ion transmembrane transporter activity; is a channel activity
Child terms with annotated genes: voltage-gated monoatomic ion channel activity (6); monoatomic anion channel activity (4); monoatomic cation channel activity (26); ligand-gated monoatomic ion channel activity (5)
Aspect: molecular function
Evidence codes: IEA electronic annotation

Genes annotated directly (1):
- YVC1 (Yvc1p): enables, IEA

Further genes annotated to more specific terms (29):
- ATP9 (ATPase subunit 9)
- ATP14 (F1F0 ATP synthase subunit h)
- ATP3 (F1F0 ATP synthase subunit gamma)
- POR1 (porin)
- ATP20 (F1F0 ATP synthase subunit g)
- ATP7 (F1F0 ATP synthase subunit d)
- FLC2 (flavin adenine dinucleotide transporter)
- ATP18 (F1F0 ATP synthase subunit i)
- ATP8 (ATPase subunit 8)
- CAALFM_C304360WA (uncharacterized protein)
- MID1 (Mid1p)
- CAALFM_C106270WA (uncharacterized protein)
- ATP17 (F1F0 ATP synthase subunit f)
- CCH1 (Cch1p)
- TOK1 (Tok1p)
- ATP16 (F1F0 ATP synthase subunit delta)
- ATP2 (F1F0 ATP synthase subunit beta)
- ATP1 (F1F0 ATP synthase subunit alpha)
- GEF2 (Gef2p)
- CAALFM_C109430WA (uncharacterized protein)
- YBH3
- ATP6 (ATPase subunit 6)
- ATP4 (F1F0 ATP synthase subunit 4)
- ATP5 (F1F0 ATP synthase subunit 5)
- SPO75 (Spo75p)
- CAALFM_C604370WA (uncharacterized protein)
- CAALFM_C304720CA (uncharacterized protein)
- CAALFM_C603130WA (uncharacterized protein)
- PHM7 (Phm7p)
